# KMS27 HAEMATOPOIETIC AND LYMPHOID TISSUE

Organism: Homo sapiens
Source: Enrichr library Cancer Cell Line Encyclopedia
Set type: genes highly expressed in a cancer cell line relative to other lines
Resource: https://portals.broadinstitute.org/ccle/home

Genes (305):
ADA2, ADAM22, ADAM23, ADAM28, ADCY1, ADGRE1, ADO, ADRB1, ALDH1L2, AMIGO3, AMPD1, AMZ1, ANKFN1, ANKRD30A, ANKRD34C, ANKRD36BP2, ANKRD60, APOBEC3D, ARSG, ARX, ASB2, ATF5, AVPR1A, B4GALT3, BANK1,
BARX2, BMP8B, C11orf65, C16orf86, C4BPB, C5AR1, CALHM3, CARS1, CASC16, CBLN2, CCDC110, CCDC159, CCDC163, CCDC171, CCDC88B, CCR10, CCR2, CD28, CD38, CD48, CEP128, CFAP54, CHRM3, CHRNB1, CLEC2D,
CLECL1, CLPTM1L, CNBD1, COX7B2, CPEB3, CT83, CTNNA2, CYLC1, CYLC2, CYP27B1, DCC, DDX49, DDX53, DENND2C, DENND6B, DERL3, DNAH1, DNAJB8, DNASE2, DRC5, DRD5, EGR2, EIF2AK3, ELL, EML5,
ENTPD1, EPHA6, ERC2, ERC2-IT1, ERLEC1, FAM209A, FBXL8, FDXACB1, FGF21, FICD, FKBP2, FLJ25758, FLRT1, FMO3, FOXN1, FOXR2, GABRG1, GAS2, GBP5, GCGR, GIMAP8, GPHB5, GPLD1, GPR63, GPR88,
GRIA1, GVINP1, HARBI1, HCG9, HCST, HHIP, HIGD1B, HMCN2, HNF4G, HRG, HS3ST3B1, HTR5A, IGKC, IKZF3, IL12RB1, IL16, IL21R, IL27RA, IL4I1, INHBE, INPP4A, IRF4, ISL2, ITGA8, ITGAL,
JAKMIP1, JCHAIN, JSRP1, KCNA2, KCNK12, KCNMB2, KIAA1614, LEFTY2, LIME1, LINC-PINT, LINC00112, LINC00173, LINC00324, LINC00421, LINC00528, LINC01023, LINC01551, LOC100127974, LOC100129104, LOC100130100, LOC100270804, LOC100272217, LOC100287177, LOC100287598, LOC100303728,
LOC100505967, LOC100506331, LOC100506379, LOC100506406, LOC100506494, LOC100506546, LOC100506659, LOC100506713, LOC100506974, LOC100507007, LOC100507162, LOC100507193, LOC100507250, LOC100507398, LOC254559, LOC255512, LOC283143, LOC283738, LOC284276, LOC284561, LOC284648, LOC285286, LOC285547, LOC285548, LOC285972,
LOC339298, LOC387895, LOC400655, LOC644656, LOC646576, LOC728723, LOC730101, LOC730236, LPO, LRIT1, LRP2BP, MAGEA1, MAGEC1, MALRD1, MAN1C1, MANEA, MBD2, MEI1, MEP1B, MFAP3L, MGAT2, MGC12916, MICOS13, MIR4453HG, MIR497HG,
MKX, MMD2, MOGAT2, MSR1, MUS81, MYDGF, MYF6, MZB1, NAP1L2, NRXN1, ONECUT3, P2RY10, PDLIM3, PEX16, PEX5L-AS2, PGBD4, PIK3CG, PIM2, PIN1P1, PKD1L1, PKD2L1, PKHD1L1, PLA2G2E, PLEK, PNPLA5,
POLR2J4, POU2AF1, PPP4R3C, PRDM1, PRKACG, QPCTL, RAD21-AS1, RAP1A, RASGRP3, RBM34, REM2, RGS1, RGS16, RGS6, RNF122, RNF148, RNF215, RPH3A, RPRM, S1PR2, S1PR4, SCNN1B, SEL1L, SH3BGR, SIGLEC7,
SIGLEC9, SILC1, SKAP1, SLAMF7, SLC22A31, SLC23A1, SLC25A45, SLC39A3, SLC9A9, SPACA3, SPATA31E1, SPNS3, SPRR2A, SPRR2C, SPTY2D1, SRPRB, SSX1, STARD6, STS, STT3A, SVOP, SYNE3, SYVN1, SZT2, TBL1Y,
TDRD1, TENT5C, THBS4, TIMD4, TLR7, TM6SF1, TNFRSF13B, TNFRSF17, TNFRSF9, TREML2, TRIB1, TRPC4, TRPM8, TSEN15, TSHR, TTC38, TXNDC11, UBE2QL1, UNC13C, WNT10A, XIRP1, XK, ZBP1, ZFAT, ZNF155,
ZNF233, ZNF275, ZNF333, ZNF536, ZNF557
